# resistance to chemicals: increased (mechlorethamine)

Organism: Saccharomyces cerevisiae S288C
Source: Saccharomyces Genome Database phenotype annotations

Genes whose perturbation gives this phenotype (32):
- ALF1 (Alf1p): null, homozygous diploid, competitive growth PMID:16738548
- API2 (Api2p): null, homozygous diploid, competitive growth PMID:16738548
- ATP11 (Atp11p): null, homozygous diploid, competitive growth PMID:16738548
- CIN1 (Cin1p): null, homozygous diploid, competitive growth PMID:16738548
- CIN8 (kinesin motor protein CIN8): null, homozygous diploid, competitive growth PMID:16738548
- CLG1 (Clg1p): null, homozygous diploid, competitive growth PMID:16738548
- CNE1 (calnexin): null, homozygous diploid, competitive growth PMID:16738548
- GGA1 (ubiquitin-binding protein): null, homozygous diploid, competitive growth PMID:16738548
- GVP36 (Gvp36p): null, homozygous diploid, competitive growth PMID:16738548
- HNM1 (Hnm1p): unspecified, classical genetics PMID:2249250
- IST3 (U2 snRNP complex subunit IST3): null, homozygous diploid, competitive growth PMID:16738548
- LRO1 (phospholipid:diacylglycerol acyltransferase): null, homozygous diploid, competitive growth PMID:16738548
- MEF1 (Mef1p): null, homozygous diploid, competitive growth PMID:16738548
- MEF2 (mitochondrial elongation factor MEF2): null, homozygous diploid, competitive growth PMID:16738548
- MET22 (3'(2'),5'-bisphosphate nucleotidase): null, homozygous diploid, competitive growth PMID:16738548
- MIG3 (Mig3p): null, homozygous diploid, competitive growth PMID:16738548
- MRM1 (Mrm1p): null, homozygous diploid, competitive growth PMID:16738548
- MRP1 (mitochondrial 37S ribosomal protein mS43 MRP1): null, homozygous diploid, competitive growth PMID:16738548
- MRPL31 (mitochondrial 54S ribosomal protein mL60 MRPL31): null, homozygous diploid, competitive growth PMID:16738548
- OPI3 (bifunctional phosphatidyl-N-methylethanolamine N-methyltransferase/phosphatidyl-N-dimethylethanolamine N-methyltransferase): null, homozygous diploid, competitive growth PMID:16738548
- OST3 (dolichyl-diphosphooligosaccharide--protein glycotransferase OST3): null, homozygous diploid, competitive growth PMID:16738548
- PET54 (Pet54p): null, homozygous diploid, competitive growth PMID:16738548
- RBK1 (putative ribokinase): null, homozygous diploid, competitive growth PMID:16738548
- RPL9A (60S ribosomal protein uL6 RPL9A): null, homozygous diploid, competitive growth PMID:16738548
- RSM18 (mitochondrial 37S ribosomal protein bS18m RSM18): null, homozygous diploid, competitive growth PMID:16738548
- TRP3 (bifunctional anthranilate synthase/indole-3-glycerol-phosphate synthase): null, homozygous diploid, competitive growth PMID:16738548
- UBP15 (ubiquitin-specific protease UBP15): null, homozygous diploid, competitive growth PMID:16738548
- UBX2 (Ubx2p): null, homozygous diploid, competitive growth PMID:16738548
- YAP1 (DNA-binding transcription factor YAP1): null, homozygous diploid, competitive growth PMID:16738548
- YKE2 (tubulin-binding prefolding complex subunit YKE2): null, homozygous diploid, competitive growth PMID:16738548
- YPK1 (serine/threonine protein kinase YPK1): null, homozygous diploid, competitive growth PMID:16738548
- YUR1 (mannosyltransferase YUR1): null, homozygous diploid, competitive growth PMID:16738548

Parent terms: is a resistance to chemicals: increased
